# amyotrophic lateral sclerosis type 20

Organism: Rattus norvegicus
Source: Alliance of Genome Resources disease annotations
Evidence codes: IEA electronic annotation

An amyotrophic lateral sclerosis with juvenile onset that has material basis in mutation in the HNRNPA1 gene on chromosome 12.

Associated genes (4):
- Hnrnpa1 (heterogeneous nuclear ribonucleoprotein A1): implicated via orthology, IEA based on HNRNPA1 (Hsa)
- Hnrnpab (heterogeneous nuclear ribonucleoprotein A/B): implicated via orthology, IEA based on HRP1 (Sce)
- Msi1 (musashi RNA-binding protein 1): implicated via orthology, IEA based on HRP1 (Sce)
- Msi2 (musashi RNA-binding protein 2): implicated via orthology, IEA based on HRP1 (Sce)

Identifier: DOID:0060211
Synonyms: ALS20; amyotrophic lateral sclerosis 20
Parent terms: is a amyotrophic lateral sclerosis
